Organism: Gallus gallus
Source: Gene Ontology annotations
Aspect: biological process
Evidence codes: IEA electronic annotation

Genes annotated directly (1):
- CORIN (corin, serine peptidase): involved in, IEA

GO term: regulation of renal sodium excretion
Any process that modulates the amount of sodium excreted in urine over a unit of time.
Identifier: GO:0035813
Parent terms: is a regulation of excretion; is a regulation of renal system process
Regulates: regulates renal sodium excretion
